# neostriatum

Organism: Homo sapiens
Source: Harmonizome dataset TISSUES Experimental Tissue Protein Expression Evidence Scores
Set type: tissue
Association: protein-tissue associations by integrating evidence from experimental studies
Measurement: association by data aggregation

The neostriatum is a compound structure comprised of the putamen and caudate nucleus. In birds, it also includes the high vocal center; it has evolved into a structure nowadays called nidopallium. (BRENDA Tissue and Enzyme Source Ontology, BTO_0000418)

Genes (47):
TPT1, CLU, RTN4, PPP1R1B, NUP210L, GFAP, EML6, RPL27A, RPL30, RPL32, RPL41, CRYAB, RPS11, CNP, USP48, HSP90AA1, RPS27A, SPARCL1, TMSB4XP8, EIF4A2, RPS18, RPS15, RPL34, RPL39, ARPP21,
TMSB4X, RPS29, RPS23, RPS24, RPL37A, TUBA1A, BEX3, PPP3CA, CALM1, COX6A1, MBP, RPL9, PLP1, NRGN, UBC, UBB, TMSB10, TMEM54, APOD, FTH1, PCP4, CALM2
